Organism: Homo sapiens
Source: Enrichr library Jensen DISEASES
Set type: genes associated with a disease
Resource: http://diseases.jensenlab.org/

Genes (13):
- EP300 (EP300 lysine acetyltransferase)
- GYPB (glycophorin B (MNS blood group))
- SLC38A7 (solute carrier family 38 member 7)
- HADHA (hydroxyacyl-CoA dehydrogenase trifunctional multienzyme complex subunit alpha)
- XK (X-linked Kx blood group antigen, Kell and VPS13A binding protein)
- F2 (coagulation factor II, thrombin)
- TSPO (translocator protein)
- STON1 (stonin 1)
- AFP (alpha fetoprotein)
- DBI (diazepam binding inhibitor, acyl-CoA binding protein)
- SLC25A13 (solute carrier family 25 member 13)
- GLUL (glutamate-ammonia ligase)
- STON1-GTF2A1L (STON1-GTF2A1L readthrough)

Gene list: Hepatic encephalopathy
